Organism: Homo sapiens
Source: miEAA, miRPathDB GO Biological process mature

microRNAs (1):
hsa-miR-7156-3p

microRNA set: cholesterol biosynthetic process via lathosterol
